MEN1
Homo sapiens, Harmonizome dataset Pathway Commons Protein-Protein Interactions

multiple endocrine neoplasia I. This gene encodes menin, a putative tumor suppressor associated with a syndrome known as multiple endocrine neoplasia type 1. In vitro studies have shown menin is localized to the nucleus, possesses two functional nuclear localization signals, and inhibits transcriptional activation by JunD, however, the function of this protein is not known. Two messages have been detected on northern blots but the larger message has not been characterized. Alternative splicing results in multiple transcript variants. [provided by RefSeq, Oct 2008] (NCBI Entrez Gene Database, 4221)

Link: http://www.ncbi.nlm.nih.gov/gene/4221
Set type: interacting protein
Association: protein-protein associations from low-throughput or high-throughput protein-protein interaction data
Measurement: association by data aggregation

Genes (99):
H2BC26 H2AC4 H2BC21 HSPA8 RPA3 QRICH2 RPA1 SMAD1 H3C2 H2BC12 H2BC7 RPA2 SNW1 VIM TCF3 HSPA4 TP53 RUVBL1 SIN3A NFKB1 H2AC19 H2AC7 KMT2B FOXN3 PIAS4
CHEK1 H2AC6 FANCD2 JUND H2AX RELA HNRNPF HNF4A H4C6 CTNNB1 H2BC11 MYH9 KMT2D WT1 KHSRP WDR5 IQGAP1 POLR2B ATM RPRM UBD RNF2 H2AC20 UBC KMT2A
UTP18 TAF1 MAP1B H2BC14 POLR2A HCFC1 TCF4 HDAC2 ESR1 H2BC17 KAT8 DPY30 EBF3 DROSHA GFAP H2BC12L H2AZ1 H2BC5 MYC MEF2D H3C15 PRKAR1A PSIP1 SETD1A HDAC1
WDR77 MYB H3-3A STUB1 H2BC1 H2AB1 H2BC15 RBBP5 H3-4 SMAD5 ANLN SMAD3 HCFC2 H2AC14 SENP3 AFDN ASH2L DBF4 H2BC9 H2BC13 NFKB2 H2BC3 CXXC1 EED
